Organism: Canis lupus familiaris
Source: Gene Ontology annotations
Aspect: molecular function
Evidence codes: IBA biological aspect of ancestor; IEA electronic annotation

Genes annotated directly (1):
- SLC29A4 (solute carrier family 29 member 4): enables, IBA; IEA

Genes annotated directly: enables, IEA (7):
SLC6A3 SLC22A3 SLC29A3 SLC22A1 SLC6A2 SLC22A2 SLC6A4

Further genes annotated to more specific terms (4):
- SLC18A1 (solute carrier family 18 member A1)
- SLC18B1 (solute carrier family 18 member B1)
- SLC18A2 (solute carrier family 18 member A2)
- SLC18A3 (solute carrier family 18 member A3)

GO term: monoamine transmembrane transporter activity
Enables the transfer of monoamines, organic compounds that contain one amino group that is connected to an aromatic ring by an ethylene group (-CH2-CH2-), from one side of a membrane to the other.
Identifier: GO:0008504
Parent terms: is a active transmembrane transporter activity
Child terms with annotated genes: dopamine:sodium symporter activity (2); norepinephrine:sodium symporter activity (1); serotonin:sodium:chloride symporter activity (3); monoamine:proton antiporter activity (4)
